GO term: transmembrane receptor protein tyrosine kinase activity
Species: Xenopus tropicalis
Database: Gene Ontology annotations
Description: Combining with a signal and transmitting the signal from one side of the membrane to the other to initiate a change in cell activity by catalysis of the reaction: ATP + a protein-L-tyrosine = ADP + a protein-L-tyrosine phosphate.
Identifier: GO:0004714
Parent terms: is a protein tyrosine kinase activity; is a transmembrane receptor protein kinase activity
Child terms with annotated genes: ephrin receptor activity (16); fibroblast growth factor receptor activity (5); hepatocyte growth factor receptor activity (1); insulin receptor activity (3); macrophage colony-stimulating factor receptor activity (1); platelet-derived growth factor receptor activity (2); vascular endothelial growth factor receptor activity (6); protein tyrosine kinase collagen receptor activity (3); brain-derived neurotrophic factor receptor activity (1)
Aspect: molecular function
Evidence codes: IBA biological aspect of ancestor; IEA electronic annotation

Genes annotated directly: enables, IEA (33):
- csf1r (colony stimulating factor 1 receptor)
- ddr1 (discoidin domain receptor tyrosine kinase 1)
- ddr2 (discoidin domain receptor tyrosine kinase 2)
- ddr2l (discoidin domain receptor tyrosine kinase 2 like)
- epha10 (EPH receptor A10)
- epha2 (EPH receptor A2)
- epha3 (EPH receptor A3)
- epha4 (EPH receptor A4)
- epha5 (EPH receptor A5)
- epha6 (EPH receptor A6)
- epha7 (EPH receptor A7)
- epha8 (EPH receptor A8)
- ephb1 (EPH receptor B1)
- ephb3 (EPH receptor B3)
- ephb4 (EPH receptor B4)
- ephb6 (EPH receptor B6)
- erbb3 (erb-b2 receptor tyrosine kinase 3)
- fgfr1 (fibroblast growth factor receptor 1)
- fgfr2 (fibroblast growth factor receptor 2)
- fgfr3 (fibroblast growth factor receptor 3 (achondroplasia, thanatophoric dwarfism))
- fgfr4 (fibroblast growth factor receptor 4)
- flt4 (fms related tyrosine kinase 4)
- igf1r (insulin like growth factor 1 receptor)
- insr (insulin receptor)
- insrr (insulin receptor related receptor)
- kdr (kinase insert domain receptor)
- kdrl (kinase insert domain receptor like)
- LOC100494929 (ephrin type-A receptor 3)
- met (MET proto-oncogene, receptor tyrosine kinase)
- ntrk2 (neurotrophic receptor tyrosine kinase 2)
- pdgfra (platelet derived growth factor receptor alpha)
- pdgfrb (platelet-derived growth factor receptor, beta polypeptide)
- ryk (receptor like tyrosine kinase)

Genes annotated directly: enables, IEA; IBA (18):
- alk (ALK receptor tyrosine kinase)
- axl (AXL receptor tyrosine kinase)
- egfr (epidermal growth factor receptor)
- erbb2 (erb-b2 receptor tyrosine kinase 2)
- erbb4 (erb-b2 receptor tyrosine kinase 4)
- flt3 (fms related tyrosine kinase 3)
- kit (KIT proto-oncogene receptor tyrosine kinase)
- ltk (leukocyte receptor tyrosine kinase)
- mertk (MER proto-oncogene, tyrosine kinase)
- musk (muscle associated receptor tyrosine kinase)
- ntrk1 (neurotrophic receptor tyrosine kinase 1)
- ntrk3 (neurotrophic receptor tyrosine kinase 3)
- ret (ret proto-oncogene)
- ror2 (receptor tyrosine kinase like orphan receptor 2)
- ros1 (ROS proto-oncogene 1, receptor tyrosine kinase)
- tek (TEK receptor tyrosine kinase)
- tie1 (tyrosine kinase with immunoglobulin like and EGF like domains 1)
- tyro3 (TYRO3 protein tyrosine kinase)

Genes annotated directly: enables, IBA (5):
- LOC100491133 (tyrosine-protein kinase SRK3)
- LOC116412185 (tyrosine-protein kinase STYK1-like)
- ptk7 (protein tyrosine kinase 7 (inactive))
- srms.2 (tyrosine-protein kinase Srms gene 2)
- styk1 (serine/threonine/tyrosine kinase 1)

Shown not to apply (2):
- ror1 (receptor tyrosine kinase-like orphan receptor 1): enables, IBA
- ryk : enables, IBA

Further genes annotated to more specific terms (7):
- ephb2 (EPH receptor B2)
- fgfrl1 (fibroblast growth factor receptor like 1)
- flt1 (fms-related tyrosine kinase 1)
- LOC100488704
- LOC108645842
- nrp1 (neuropilin 1)
- nrp2 (neuropilin 2)
